Organism: Homo sapiens
Source: miEAA, NPInter mature

microRNAs (26):
- hsa-miR-127-5p
- hsa-miR-129-5p
- hsa-miR-130a-3p
- hsa-miR-130b-3p
- hsa-miR-136-3p
- hsa-miR-145-3p
- hsa-miR-188-3p
- hsa-miR-193b-3p
- hsa-miR-199a-5p
- hsa-miR-199b-5p
- hsa-miR-216a-3p
- hsa-miR-301a-3p
- hsa-miR-301b-3p
- hsa-miR-3129-5p
- hsa-miR-3184-3p
- hsa-miR-3666
- hsa-miR-3681-3p
- hsa-miR-423-5p
- hsa-miR-4295
- hsa-miR-454-3p
- hsa-miR-489-3p
- hsa-miR-493-5p
- hsa-miR-501-3p
- hsa-miR-502-5p
- hsa-miR-590-3p
- hsa-miR-6866-3p

microRNA set: SFI1
